Relations of Homo sapiens ZNF213 in MSigDB transcription factor motif sets, through Pathway Commons

ZNF213 has its expression controlled by RXRB.